Disease: Hermansky-Pudlak syndrome 6
Species: Mus musculus
Database: Rat Genome Database disease ontology annotations
Description: A Hermansky-Pudlak syndrome that has material basis in homozygous or compound heterozygous mutation in the HPS6 gene on chromosome 10q24.
Identifier: DOID:0060544
Synonyms: HPS6; HPS6-RELATED CONDITION; HPS6-RELATED DISORDERS
Parent terms: is a Hermansky-Pudlak syndrome
Evidence codes: IAGP association of genotype and phenotype; ISO sequence orthology

Genes annotated directly (1):
- Hps6 (HPS6, biogenesis of lysosomal organelles complex 2 subunit 3): IAGP from MouseDO; ISO from OMIM; ISO from ClinVar PMID:12548288
